Disease: Sengers syndrome
Species: Caenorhabditis elegans
Database: Alliance of Genome Resources disease annotations
Description: A mitochondrial DNA depletion syndrome that is characterized by congenital cataracts, hypertrophic cardiomyopathy, skeletal myopathy, exercise intolerance, and lactic acidosis, but normal mental development, and has material basis in autosomal recessive inheritance of homozygous or compound heterozygous mutation in the acylglycerol kinase gene on chromosome 7q34.
Identifier: DOID:0080132
Synonyms: cataract and cardiomyopathy; mitochondrial DNA depletion syndrome 10; mitochondrial DNA depletion syndrome 10 (cardiomyopathic type); MTDPS10
Parent terms: is a cardiomyopathy; is a autosomal recessive disease; is a mitochondrial DNA depletion syndrome; is a cataract
Evidence codes: IEA electronic annotation

Associated genes (8):
- ant-1.1 (ADP/ATP translocase): implicated via orthology, IEA based on PET9 (Sce)
- ant-1.2 (ADP/ATP translocase): implicated via orthology, IEA based on PET9 (Sce)
- ant-1.3 (ADP/ATP translocase): implicated via orthology, IEA based on PET9 (Sce)
- ant-1.4 (ADP/ATP translocase): implicated via orthology, IEA based on PET9 (Sce)
- C47E12.2 (ADP/ATP translocase): implicated via orthology, IEA based on PET9 (Sce)
- F25B4.7 (ADP/ATP translocase): implicated via orthology, IEA based on PET9 (Sce)
- F52C9.3 (uncharacterized protein): implicated via orthology, IEA based on AGK (Hsa)
- R04F11.5 (Mitochondrial import inner membrane translocase subunit Tim29): implicated via orthology, IEA based on Timm29 (Dme)
